acyl-CoA metabolic process (GO:0006637)
Caenorhabditis elegans, WormEnrichr library GO Biological Process 2018

Set type: genes annotated to a Gene Ontology biological process

Genes (16):
C17C3.1, C17C3.3, C31H5.6, C37H5.13, D2021.4, daf-22, dbt-1, dhs-28, F25E2.3, hmgs-1, K05B2.4, sucl-1, sucl-2, T05E7.1, W03D8.8, Y87G2A.2
